GO term: regulation of primitive erythrocyte differentiation
Species: Sus scrofa
Database: Gene Ontology annotations
Description: Any process that modulates the rate, frequency, or extent of primitive erythrocyte differentiation. Primitive erythrocyte differentiation occurs as part of the process of primitive hemopoiesis.
Identifier: GO:0010725
Synonyms: regulation of primitive erythropoeisis; regulation of primitive RBC differentiation; regulation of primitive red blood cell differentiation
Parent terms: is a regulation of erythrocyte differentiation
Regulates: regulates primitive erythrocyte differentiation
Aspect: biological process
Evidence codes: IEA electronic annotation

Genes annotated directly (1):
- KDM1A (lysine demethylase 1A): involved in, IEA
